Abnormal choroid morphology
Homo sapiens, DisGeNET, all sources

UMLS: C4025836
Class: Anatomical Abnormality

Score 0.1 to 0.3 (12):
- ABCA4 (ATP binding cassette subfamily A member 4)
- CLCNKB (chloride voltage-gated channel Kb)
- GNAQ (G protein subunit alpha q)
- OAT (ornithine aminotransferase)
- PRPH2 (peripherin 2)
- ELOVL4 (ELOVL fatty acid elongase 4)
- PROM1 (prominin 1)
- TMEM98 (transmembrane protein 98)
- CNGB3 (cyclic nucleotide gated channel subunit beta 3)
- NOD2 (nucleotide binding oligomerization domain containing 2)
- MFRP (membrane frizzled-related protein)
- PRSS56 (serine protease 56)
